microRNA set: 'de novo' post-translational protein folding (GO:0051084)
Species: Mus musculus
Database: miEAA, GO Annotations indirect mature

microRNAs (10):
mmu-miR-139-5p, mmu-miR-15a-5p, mmu-miR-181a-5p, mmu-miR-297a-5p, mmu-miR-3082-5p, mmu-miR-362-5p, mmu-miR-425-5p, mmu-miR-5135, mmu-miR-758-3p, mmu-miR-7b-5p
